# Ganglioside accumulation

Organism: Homo sapiens
Source: Human Phenotype Ontology gene annotations

Defects in the lysosomal glycosidases or specific co-activators, result in accumulation of the substrates, such as glycosphingolipids, including gangliosides in GM1 gangliosidosis (Tay-Sachs disease) and GM2 gangliosidosis (Sandhoff disease).

Genes with this phenotype in their diseases (1):
- MCOLN1 (mucolipin TRP cation channel 1): Mucolipidosis type IV (ORPHA:578, very frequent); mucolipidosis type IV (OMIM:252650)

Further genes annotated to more specific terms (2):
- GM2A (ganglioside GM2 activator)
- HEXA (hexosaminidase subunit alpha)

Identifier: HP:0004345
Parent terms: is a Abnormal glycosphingolipid metabolism
Child terms with annotated genes: GM2-ganglioside accumulation (2)
